# taurine biosynthetic process

Organism: Drosophila melanogaster
Source: Gene Ontology annotations
Aspect: biological process
Evidence codes: IEA electronic annotation; ISS sequence or structural similarity

The chemical reactions and pathways resulting in the formation of taurine (2-aminoethanesulfonic acid), a sulphur-containing amino acid derivative important in the metabolism of fats.

Genes annotated directly (1):
- CG5493 (uncharacterized protein): involved in, ISS; IEA

Genes annotated directly: involved in, ISS (4):
- b (black)
- Fmo-1 (Flavin-containing monooxygenase 1)
- Fmo-2 (Flavin-containing monooxygenase 2)
- CG7550 (uncharacterized protein)

Identifier: GO:0042412
Synonyms: taurine anabolism; taurine biosynthesis; taurine formation; taurine synthesis
Parent terms: is a taurine metabolic process; is a alkanesulfonate biosynthetic process
